# oroticaciduria

Organism: Mus musculus
Source: Mouse Genome Informatics, Mammalian Phenotype annotations of single-gene genotypes

increased level of orotic acid, an intermediate of pyrimidine synthesis, in the urine

Genes whose perturbation gives this phenotype (3):
- Hnf1a (HNF1 homeobox A): Hnf1a<tm1Mya>/Hnf1a<tm1Mya> PMID:8598044; Hnf1a<tm2Mya>/Hnf1a<tm2Mya> PMID:8598044
- Otc (ornithine transcarbamylase): Otc<spf-ash>/Y PMID:3162766; Otc<spf>/Otc<+> PMID:7707692; Otc<spf>/Y PMID:7707692; 4 more
- Oat (ornithine aminotransferase): Oat<tm1Dva>/Oat<tm1Dva> PMID:7550347

Identifier: MP:0011765
Synonyms: increased urine orotic acid level; orotic aciduria
Parent terms: is a aciduria
